Organism: Mus musculus
Source: MSigDB 2026.2.Mm, GO biological process

Members (32):
- Abcb10 (ATP-binding cassette, sub-family B member 10)
- Abcb6 (ATP-binding cassette, sub-family B member 6)
- Abcb7 (ATP-binding cassette, sub-family B member 7)
- Abcg2 (ATP binding cassette subfamily G member 2 (Junior blood group))
- Alad (aminolevulinate, delta-, dehydratase)
- Alas1 (aminolevulinic acid synthase 1)
- Alas2 (aminolevulinic acid synthase 2, erythroid)
- Ank1 (ankyrin 1, erythroid)
- Atp5if1 (ATP synthase inhibitory factor subunit 1)
- Cox10 (heme A:farnesyltransferase cytochrome c oxidase assembly factor 10)
- Cox15 (cytochrome c oxidase assembly protein 15)
- Cpox (coproporphyrinogen oxidase)
- Fam210b
- Fech (ferrochelatase)
- Flvcr1 (feline leukemia virus subgroup C cellular receptor 1)
- Fxn (frataxin)
- Hemgn (hemogen)
- Hmbs (hydroxymethylbilane synthase)
- Hnf1a (HNF1 homeobox A)
- Ireb2 (iron responsive element binding protein 2)
- Pgrmc1 (progesterone receptor membrane component 1)
- Ppox (protoporphyrinogen oxidase)
- Rsad1 (radical S-adenosyl methionine domain containing 1)
- Slc11a2 (solute carrier family 11 (proton-coupled divalent metal ion transporters), member 2)
- Slc6a9 (solute carrier family 6 (neurotransmitter transporter, glycine), member 9)
- Snx3 (sorting nexin 3)
- Spta1 (spectrin alpha, erythrocytic 1)
- Sptb (spectrin beta, erythrocytic)
- Srrd (SRR1 domain containing)
- Tmem14c (transmembrane protein 14C)
- Urod (uroporphyrinogen decarboxylase)
- Uros (uroporphyrinogen III synthase)

Gene list: GOBP_TETRAPYRROLE_BIOSYNTHETIC_PROCESS
tetrapyrrole biosynthetic process
Exact source: GO:0033014
